Organism: Mus musculus
Source: TFLink, small- and large-scale evidence (part 2 of 3)

Targets, continued:
Gm49342, Gm49486, Gm5134, Gm5447, Gm5464, Gm5468, Gm5475, Gm6658, Gm6871, Gm6899, Gm7008, Gm8113, Gm973, Gm9776, Gm9903, Gm9936, Gm9958, Gmcl1, Gmds, Gmeb2, Gmfb, Gmfg, Gmip, Gmnn, Gmppa,
Gmppb, Gmpr2, Gna11, Gna12, Gna13, Gna15, Gnai1, Gnai2, Gnai3, Gnal, Gnao1, Gnaq, Gnas, Gnat1, Gnaz, Gnb1, Gnb1l, Gnb2, Gnb4, Gne, Gng10, Gng11, Gng12, Gng13, Gng4,
Gng5, Gngt2, Gnl1, Gnl2, Gnl3l, Gnpda1, Gnpda2, Gnpnat1, Gnptg, Gns, Golga2, Golga3, Golga5, Golga7, Golim4, Golm1, Golm2, Golph3, Golph3l, Golt1b, Gon4l, Gon7, Gorab, Gorasp1, Gosr1,
Got1, Gp1bb, Gpaa1, Gpalpp1, Gpam, Gpat2, Gpat3, Gpat4, Gpatch1, Gpatch11, Gpatch2, Gpatch3, Gpatch4, Gpbp1, Gpbp1l1, Gpc1, Gpc2, Gpc3, Gpc5, Gpcpd1, Gpd1l, Gpd2, Gphr, Gpkow, Gpn1,
Gpn2, Gpn3, Gpr107, Gpr108, Gpr12, Gpr137, Gpr137c, Gpr139, Gpr155, Gpr160, Gpr162, Gpr173, Gpr176, Gpr180, Gpr19, Gpr25, Gpr27, Gpr3, Gpr37, Gpr37l1, Gpr45, Gpr62, Gpr68, Gpr85, Gprasp1,
Gprasp3, Gprc5b, Gprc5c, Gps1, Gpsm1, Gpsm2, Gpt2, Gpx1, Gpx3, Gpx4, Gramd1a, Gramd1b, Gramd4, Grb10, Grb14, Grb2, Grb7, Grcc10, Greb1, Grhl1, Grhl2, Grhl3, Grhpr, Grid1, Grin1,
Grin2a, Grin2b, Grin2d, Grin3b, Grina, Grip1, Grip2, Grk2, Grk3, Grk6, Grm1, Grm2, Grm4, Grm8, Grn, Grpel1, Grpel2, Grsf1, Gsdmd, Gsdme, Gse1, Gsg1l, Gsk3a, Gsk3b, Gskip,
Gsn, Gspt1, Gspt2, Gss, Gstcd, Gstm1, Gstm5, Gstm7, Gsto1, Gsto2, Gstp1, Gstt2, Gstt3, Gstz1, Gtf2a1, Gtf2a1l, Gtf2b, Gtf2e1, Gtf2e2, Gtf2f2, Gtf2h2, Gtf2h4, Gtf2h5, Gtf2i, Gtf2ird1,
Gtf2ird2, Gtf3a, Gtf3c1, Gtf3c2, Gtf3c3, Gtf3c4, Gtf3c5, Gtf3c6, Gtpbp2, Gtpbp3, Gtpbp4, Gtpbp8, Gucy1a1, Gucy1a2, Gucy1b1, Guf1, Guk1, Gulo, Gulp1, Gxylt2, Gys1, Gzf1, H1f3, H2-Oa, H2-Q6,
H2-Q7, H2ac1, H2ac11, H2ac12, H2ac13, H2ac18, H2ac20, H2ac22, H2ac23, H2ac25, H2ac4, H2ac6, H2ac7, H2ac8, H2aj, H2ax, H2az1, H2az2, H2bc1, H2bc12, H2bc18, H2bc22, H2bc27, H2bc3, H2bc4,
H2bc9, H3-3a, H3c1, H3c2, H4c1, H60b, H6pd, Haao, Habp4, Hacd1, Hacd2, Hace1, Hacl1, Hadh, Hadha, Hadhb, Hagh, Haghl, Hap1, Hapln4, Harbi1, Hars1, Hars2, Haspin, Haus2,
Haus4, Haus8, Hbegf, Hbp1, Hbq1b, Hcar1, Hccs, Hcfc1, Hcfc1r1, Hcfc2, Hck, Hcn3, Hcn4, Hcrtr1, Hcrtr2, Hdac1, Hdac4, Hdac5, Hdac6, Hdac7, Hdac8, Hddc2, Hddc3, Hdgf, Hdhd2,
Hdhd3, Hdhd5, Hdlbp, Heatr3, Heatr5a, Heatr5b, Heatr6, Hebp1, Hebp2, Heca, Hectd1, Hectd2, Hectd4, Hecw2, Helb, Hells, Helq, Helz, Hemk2, Henmt1, Hepacam2, Herc1, Herc2, Herc3, Herc4,
Herpud1, Hes1, Hes2, Hes5, Hes6, Hexa, Hexb, Hexd, Hexim1, Hexim2, Hey2, Heyl, Hfm1, Hgh1, Hgs, Hgsnat, Hhex, Hhip, Hibadh, Hic2, Hid1, Hif1a, Hif1an, Higd1a, Hikeshi,
Hilpda, Hint1, Hint2, Hip1, Hipk1, Hipk2, Hipk3, Hipk4, Hira, Hirip3, Hist1h2ap, Hivep1, Hivep2, Hivep3, Hjurp, Hk1, Hk2, Hlcs, Hlf, Hltf, Hmbox1, Hmbs, Hmces, Hmcn1, Hmcn2,
Hmg20a, Hmg20b, Hmga2, Hmgb1, Hmgb3, Hmgcl, Hmgcll1, Hmgcr, Hmgcs1, Hmgn1, Hmgn2, Hmgn5, Hmgxb3, Hmgxb4, Hmmr, Hmox1, Hmox2, Hmx3, Hnf1b, Hnrnpa0, Hnrnpa1, Hnrnpa2b1, Hnrnpa3, Hnrnpab, Hnrnpc,
Hnrnpd, Hnrnpdl, Hnrnpf, Hnrnph1, Hnrnph2, Hnrnph3, Hnrnpk, Hnrnpl, Hnrnpll, Hnrnpm, Hnrnpr, Hnrnpu, Hnrnpul1, Hnrnpul2, Homer1, Homer3, Homez, Hook1, Hook3, Hormad1, Hoxa1, Hoxa10, Hoxa4, Hoxc13, Hoxd1,
Hoxd13, Hp1bp3, Hpcal1, Hpf1, Hpgd, Hpgds, Hps1, Hps3, Hps4, Hps6, Hras, Hrc, Hrh3, Hrk, Hs1bp3, Hs2st1, Hs3st1, Hs3st2, Hs3st3a1, Hs3st5, Hs3st6, Hs6st3, Hsbp1, Hscb, Hsd11b1,
Hsd17b10, Hsd17b11, Hsd17b12, Hsd17b14, Hsd17b2, Hsd17b4, Hsd17b7, Hsd17b8, Hsd3b7, Hsdl1, Hsdl2, Hsf1, Hsf4, Hsf5, Hsp90aa1, Hsp90b1, Hspa13, Hspa14, Hspa1a, Hspa1b, Hspa1l, Hspa2, Hspa4l, Hspa5, Hspa8,
Hspa9, Hspb6, Hspbap1, Hspbp1, Hspd1, Hspe1, Hspg2, Hsph1, Htatsf1, Htr1b, Htr5a, Htra1, Htra2, Htra3, Htra4, Hus1, Hus1b, Huwe1, Hvcn1, Hyal2, Hyal3, Hycc2, Hydin, Hyi, Hyls1,
Hyou1, Iars1, Iba57, Ibtk, Ica1, Ica1l, Icam1, Icam5, Ice2, Icmt, Id2, Id3, Id4, Idh1, Idh2, Idh3a, Idh3b, Idi1, Ido2, Idua, Ier2, Ier3, Ier3ip1, Ier5l, Iffo1,
Iffo2, Ifit2, Ifitm1, Ifitm2, Ifitm7, Ifnar1, Ifnar2, Ifngr1, Ifrd1, Ifrd2, Ift122, Ift140, Ift172, Ift20, Ift22, Ift25, Ift27, Ift43, Ift46, Ift52, Ift54, Ift56, Ift57, Ift70a1, Ift70a2,
Ift70b, Ift80, Ift81, Ift88, Iftap, Igdcc3, Igdcc4, Igf1r, Igf2bp2, Igf2bp3, Igfbp2, Igfbp4, Igfbp7, Ighmbp2, Ighv1-67, Igkv3-12, Igkv6-32, Igsf8, Igsf9, Igsf9b, Igtp, Ik, Ikbip, Ikbkb, Ikbkg,
Ikzf2, Ikzf4, Ikzf5, Il10rb, Il17d, Il17ra, Il17rd, Il1r2, Il1rap, Il22ra1, Il3ra, Il4ra, Il6st, Il7, Ilf2, Ilf3, Ilk, Ilkap, Ilrun, Immp2l, Immt, Imp3, Imp4, Impa1, Impa2,
Impact, Impdh1, Inafm1, Inafm2, Inava, Inca1, Incenp, Ing1, Ing2, Ing3, Ing4, Ing5, Inhca, Inka1, Inka2, Ino80, Ino80b, Ino80c, Ino80d, Ino80e, Inpp1, Inpp4a, Inpp4b, Inpp5b, Inpp5f,
Inpp5k, Inppl1, Insig1, Insig2, Insm1, Insyn1, Ints1, Ints10, Ints11, Ints12, Ints13, Ints14, Ints2, Ints3, Ints4, Ints5, Ints6, Ints7, Ints9, Invs, Ip6k1, Ip6k2, Ipmk, Ipo13, Ipo4,
Ipo5, Ipo7, Ipo9, Ippk, Iqank1, Iqcb1, Iqcc, Iqce, Iqcf1, Iqcg, Iqch, Iqck, Iqgap1, Iqgap2, Iqsec1, Iqsec3, Irak1bp1, Irak2, Irak3, Irak4, Ireb2, Irf1, Irf2, Irf2bp2, Irf2bpl,
Irf3, Irf4, Irf6, Irf9, Irgm2, Irgq, Irs1, Irs2, Irx1, Irx2, Irx5, Irx6, Isca1, Isca2, Iscu, Isg20l2, Islr2, Ism1, Ism2, Isoc1, Isoc2a, Isoc2b, Itch, Itfg1, Itfg2,
Itga2b, Itga3, Itga5, Itga6, Itga8, Itga9, Itgav, Itgb1, Itgb3bp, Itgb4, Itgb5, Itgbl1, Itih5, Itm2c, Itpa, Itpk1, Itpr1, Itpr3, Itprid2, Itprip, Itsn1, Ivd, Ivns1abp, Iws1, Izumo2,
Jade1, Jade2, Jade3, Jag1, Jag2, Jak1, Jak3, Jakmip1, Jakmip3, Jam2, Jam3, Jarid2, Jazf1, Jhy, Jmjd1c, Jmjd6, Jmy, Josd1, Josd2, Jph3, Jpt1, Jpt2, Jrk, Jrkl, Jtb,
Jun, Jup, Kalrn, Kank1, Kank4, Kansl1, Kansl1l, Kansl2, Kantr, Kap, Kars1, Kash5, Kat14, Kat2a, Kat2b, Kat5, Kat6a, Kat6b, Kat7, Kat8, Katna1, Katnal1, Katnb1, Katnbl1, Katnip,
Kazald1, Kbtbd12, Kbtbd2, Kbtbd3, Kbtbd4, Kbtbd6, Kbtbd7, Kbtbd8, Kcmf1, Kcna2, Kcna3, Kcna7, Kcnab1, Kcnab2, Kcnc1, Kcnc3, Kcnc4, Kcnd2, Kcnd3, Kcne3, Kcng1, Kcng2, Kcnh1, Kcnh2, Kcnh3,
Kcnh6, Kcnh7, Kcnh8, Kcnip2, Kcnip3, Kcnj10, Kcnj12, Kcnj2, Kcnj3, Kcnj5, Kcnj6, Kcnj8, Kcnk12, Kcnk15, Kcnk2, Kcnk3, Kcnk6, Kcnk7, Kcnma1, Kcnmb4, Kcnn2, Kcnn3, Kcnn4, Kcnq1, Kcnq3,
Kcnq5, Kcns3, Kcnt1, Kcnt2, Kcp, Kctd1, Kctd10, Kctd12, Kctd13, Kctd15, Kctd19, Kctd2, Kctd20, Kctd21, Kctd3, Kctd7, Kctd8, Kctd9, Kdelr1, Kdg4, Kdm1a, Kdm1b, Kdm2b, Kdm3a, Kdm4a,
Kdm4b, Kdm4c, Kdm4d, Kdm5a, Kdm5b, Kdm5c, Kdm6a, Kdm7a, Kdm8, Kdr, Keap1, Khdc4, Khdrbs1, Khdrbs2, Khdrbs3, Khk, Khsrp, Kiaa0100, Kiaa0895, Kidins220, Kif11, Kif13b, Kif15, Kif17, Kif18a,
Kif18b, Kif19a, Kif1a, Kif1b, Kif1c, Kif20a, Kif20b, Kif21a, Kif21b, Kif24, Kif26a, Kif26b, Kif2a, Kif2c, Kif3a, Kif3c, Kif7, Kif9, Kifap3, Kifbp, Kifc1, Kifc2, Kifc3, Kin, Kirrel1,
Kirrel3, Kit, Kitl, Kiz, Klc1, Klc2, Klc3, Klc4, Klf10, Klf11, Klf13, Klf14, Klf15, Klf16, Klf3, Klf4, Klf7, Klf8, Klf9, Klhdc10, Klhdc2, Klhdc3, Klhdc4, Klhdc7a, Klhdc8b,
Klhl10, Klhl13, Klhl15, Klhl17, Klhl18, Klhl2, Klhl20, Klhl22, Klhl23, Klhl24, Klhl26, Klhl34, Klhl35, Klhl36, Klhl42, Klhl7, Klk1, Kmt2a, Kmt2b, Kmt2d, Kmt2e, Kmt5a, Kmt5b, Knl1, Knop1,
Kntc1, Kpna1, Kpna2, Kpna3, Kpna4, Kpna6, Kpna7, Kpnb1, Kptn, Krabd3, Kras, Krcc1, Kremen1, Kri1, Krit1, Krr1, Krt18, Krt7, Krt81, Krtcap3, Ksr1, Ksr2, Ktn1, Kxd1, Kyat1,
L1td1, L3mbtl1, L3mbtl2, L3mbtl3, Lacc1, Lag3, Lama1, Lama5, Lamb1, Lamb2, Lamc1, Lamc2, Lamc3, Lamp1, Lamp2, Lamtor1, Lamtor2, Lamtor3, Lamtor5, Lancl1, Lap3, Laptm4a, Large1, Large2, Larp1,
Larp1b, Larp4, Larp4b, Larp7, Lars2, Lasp1, Lats1, Lats2, Lbh, Lbhd1, Lbr, Lbx2, Lca5, Lck, Lcmt2, Lcor, Lcorl, Lcp1, Ldaf1, Ldah, Ldb1, Ldha, Ldhal6b, Ldhb, Ldhd,
Ldlr, Ldlrap1, Lef1, Lefty1, Lemd1, Lemd2, Lemd3, Leng8, Leng9, Leo1, Lepr, Leprot, Leprotl1, Letm2, Letmd1, Lfng, Lgals3, Lgals4, Lgals8, Lgalsl, Lgi3, Lgr4, Lgr5, Lhcgr, Lhfpl2,
Lhfpl4, Lhpp, Lhx1, Lhx3, Lhx9, Lias, Lif, Lifr, Lig3, Lig4, Lima1, Limch1, Limd1, Limk1, Limk2, Lims1, Lin28a, Lin52, Lin54, Lin7c, Lin9, Lins1, Lipe, Lipg, Liph,
Litaf, Lkaaear1, Llgl1, Llph, Lman2, Lman2l, Lmbr1, Lmbr1l, Lmbrd1, Lmf1, Lmf2, Lmln, Lmnb1, Lmnb2, Lmo2, Lmo7, Lmod1, Lmtk2, Lnpep, Lnpk, Lnx2, Lonp1, Lonp2, Lonrf1, Lox,
Loxl3, Loxl4, Lpar2, Lpcat2, Lpcat3, Lpcat4, Lpin1, Lpin2, Lpin3, Lpp, Lrat, Lrba, Lrch3, Lrch4, Lrfn2, Lrfn4, Lrguk, Lrif1, Lrig1, Lrig2, Lrig3, Lrp1, Lrp11, Lrp12, Lrp2,
Lrp2bp, Lrp3, Lrp5, Lrp8, Lrpap1, Lrpprc, Lrr1, Lrrc1, Lrrc10b, Lrrc14, Lrrc2, Lrrc20, Lrrc24, Lrrc27, Lrrc28, Lrrc36, Lrrc38, Lrrc40, Lrrc41, Lrrc42, Lrrc45, Lrrc46, Lrrc49, Lrrc4b, Lrrc51,
Lrrc56, Lrrc57, Lrrc58, Lrrc61, Lrrc63, Lrrc74b, Lrrc75a, Lrrc8a, Lrrc8b, Lrrc8c, Lrrc8d, Lrrc9, Lrrcc1, Lrrd1, Lrrfip1, Lrrfip2, Lrriq3, Lrrn1, Lrrn4cl, Lrrtm3, Lrsam1, Lsm1, Lsm10, Lsm11, Lsm12,
Lsm14a, Lsm14b, Lsm2, Lsm4, Lsm6, Lsm7, Lsm8, Lsmem1, Lsr, Lss, Lta4h, Ltbp1, Ltbp2, Ltbp4, Ltbr, LTO1, Ltv1, Luc7l, Luc7l2, Luc7l3, Lurap1l, Luzp1, Lxn, Ly6e, Ly6g6c,
Ly6g6d, Ly6h, Ly6k, Lynx1, Lypd4, Lypd6, Lypla1, Lypla2, Lyrm1, Lyrm2, Lyrm4, Lyrm7, Lysmd1, Lysmd3, Lysmd4, Lyst, Lzic, Lztfl1, Lztr1, Lzts1, Lzts3, Macir, Maco1, Macrod1, Macrod2,
Macroh2a1, Mad1l1, Mad2l1, Mad2l2, Madd, Maea, Maf, Maf1, Maff, Mafg, Mageb3, Maged1, Maged2, Magel2, Magi1, Magi2, Magi3, Magoh, Magohb, Magt1, Maip1, Mak, Mak16, Malt1, Mamdc4,
Maml1, Mamstr, Man1a2, Man1b1, Man1c1, Man2c1, Manba, Maneal, Manf, Mansc1, Mansc4, Maoa, Map1a, Map1b, Map1lc3b, Map1s, Map2, Map2k1, Map2k2, Map2k3, Map2k4, Map2k6, Map2k7, Map3k1, Map3k10,
Map3k11, Map3k12, Map3k2, Map3k3, Map3k5, Map3k7, Map3k8, Map3k9, Map4, Map4k1, Map4k2, Map4k3, Map4k4, Map4k5, Map7, Map7d1, Map7d2, Map9, Mapda, Mapk1, Mapk11, Mapk13, Mapk14, Mapk1ip1l, Mapk3,
Mapk4, Mapk6, Mapk7, Mapk8, Mapk8ip2, Mapkap1, Mapkapk2, Mapkapk3, Mapkapk5, Mapkbp1, Mapre1, Mapre2, Mapre3, Mapt, Marchf1, Marchf11, Marchf2, Marchf3, Marchf4, Marchf5, Marchf7, Marchf8, Marchf9, Marcksl1, Marf1,
Mark1, Mark2, Mark3, Mark4, Mars2, Marveld3, Maskbp3, Mast1, Mast2, Mast3, Mast4, Mastl, Mat2a, Matk, Matn3, Mau2, Mavs, Max, Mb21d2, Mbd2, Mbd3, Mbd4, Mbd5, Mbd6, Mblac1,
Mblac2, Mbnl1, Mbnl2, Mboat1, Mboat2, Mboat7, Mbp, Mbtd1, Mbtps1, Mbtps2, Mc5r, Mcam, Mccc1, Mccc2, Mcee, Mcf2l, Mcfd2, Mcl1, Mcm10, Mcm2, Mcm3, Mcm3ap, Mcm4, Mcm6, Mcm7,
Mcm8, Mcoln1, Mcoln2, Mcoln3, Mcph1, Mcrip1, Mcrs1, Mctp1, Mcts2, Mdc1, Mdfi, Mdga1, Mdh1b, Mdh2, Mdk, Mdm2, Mdm4, Mdn1, Me1, Me2, Me3, Mea1, Meaf6, Meak7, Mecom,
Mecr, Med11, Med12l, Med13, Med13l, Med16, Med17, Med18, Med19, Med20, Med21, Med24, Med25, Med28, Med30, Med31, Med4, Med6, Med8, Med9, Mef2a, Mef2b, Mef2d, Megf10, Megf6,
Megf8, Megf9, Meig1, Meiob, Meiosin, Meis1, Meis2, Meis3, Meltf, Men1, Mepce, Mertk, Mesd, Mest, Met, Metap1, Metap1d, Metap2, Metrn, Metrnl, Mettl1, Mettl13, Mettl14, Mettl15, Mettl16,
Mettl2, Mettl21a, Mettl23, Mettl25, Mettl25b, Mettl26, Mettl27, Mettl28, Mettl3, Mettl4, Mettl5, Mettl6, Mettl8, Mettl9, Mex3b, Mex3c, Mex3d, Mfap1a, Mfap1b, Mfap3, Mfap3l, Mfap5, Mff, Mfge8, Mfn2,
Mfsd1, Mfsd11, Mfsd6l, Mfsd8, Mgarp, Mgat1, Mgat2, Mgat3, Mgat4a, Mgat4b, Mgat4d, Mgat5, Mgat5b, Mgll, Mgme1, Mgmt, Mgrn1, Mgst3, Mia2, Mia3, Mib1, Mib2, Mical1, Mical2, Micos10,
Micu1, Micu2, Micu3, Midn, Mief1, Mief2, Mier1, Mier2, Mier3, Mif4gd, Miga1, Miga2, Miip, Mims1, Mindy1, Mindy3, Mink1, Minpp1, Mios, Miox, Mipep, Mis12, Mis18a, Mis18bp1, Misp,
Mitd1, Mitf, Mix23, Mkks, Mkln1, Mknk1, Mknk2, Mkrn1, Mkrn2, Mkrn3, Mks1, Mkx, Mlec, Mlkl, Mllt1, Mllt10, Mllt11, Mllt3, Mllt6, Mlst8, Mlx, Mlxip, Mlxipl, Mlycd, Mmaa,
Mmab, Mmadhc, Mmd2, Mme, Mmgt1, Mmgt2, Mmp15, Mmp2, Mms19, Mms22l, Mmut, Mn1, Mnat1, Mnmip1, Mns1, Mnt, Mnx1, Mob1a, Mob1b, Mob2, Mob3c, Mob4, Mobp, Mocos, Mocs2,
Mocs3, Mog, Mogat1, Mogs, Mok, Mon1a, Mon1b, Mon2, Morc2a, Morc3, Morf4l1, Morf4l2, Morn1, Morn2, Morn3, Mosmo, Mospd1, Mospd3, Mpc1, Mpc2, Mpdu1, Mphosph10, Mphosph6, Mphosph9, Mpi,
Mplkip, Mplkipl1, Mpnd, Mpo, Mpp1, Mpp2, Mpp3, Mpped2, Mprip, Mpst, Mpv17, Mpv17l, Mpv17l2, Mpz, Mpzl1, Mpzl3, Mrap, Mras, Mrc2, Mre11a, Mrgbp, Mri1, Mrm1, Mrm2, Mrm3,
Mrnip, Mro, Mroh1, Mroh8, Mrpl10, Mrpl11, Mrpl13, Mrpl14, Mrpl15, Mrpl16, Mrpl17, Mrpl18, Mrpl19, Mrpl2, Mrpl20, Mrpl21, Mrpl22, Mrpl23, Mrpl27, Mrpl28, Mrpl3, Mrpl30, Mrpl32, Mrpl33, Mrpl34,
Mrpl36, Mrpl37, Mrpl38, Mrpl39, Mrpl40, Mrpl41, Mrpl42, Mrpl43, Mrpl44, Mrpl45, Mrpl46, Mrpl48, Mrpl49, Mrpl50, Mrpl51, Mrpl52, Mrpl55, Mrpl57, Mrpl58, Mrpl9, Mrps10, Mrps11, Mrps12, Mrps15, Mrps16,
Mrps17, Mrps18a, Mrps18b, Mrps18c, Mrps2, Mrps21, Mrps22, Mrps23, Mrps24, Mrps26, Mrps27, Mrps31, Mrps34, Mrps5, Mrps6, Mrps7, Mrps9, Mrrf, Mrs2, Mrtfa, Mrto4, Ms4a5, Msantd2, Msantd3, Msc,
Msh2, Msh3, Msh4, Msh6, Msi1, Msi2, Msl2, Msmo1, Msrb1, Msrb2, Msrb3, Msx3, Mt-Cyb, Mt2, Mt3, Mta1, Mta3, Mtap, Mtbp, Mtch1, Mtch2, Mtcl1, Mtcl2, Mtco2, Mtcp1,
Mtdh, Mterf2, Mterf3, Mtf1, Mtf2, Mtfmt, Mtfp1, Mtfr1, Mtfr1l, Mtfr2, Mtg1, Mthfd1, Mthfd1l, Mthfd2l, Mthfr, Mthfsd, Mthfsl, Mtif3, Mtln, Mtmr10, Mtmr11, Mtmr12, Mtmr2, Mtmr4, Mtmr6,
Mtmr7, Mtnap1, Mtnd1, Mtnd2, Mtnd5, Mtnd6, Mtnr1a, Mtnr1b, Mto1, Mtor, Mtpap, Mtrex, Mtrf1, Mtrf1l, Mtrr, Mtss2, Mttp, Mturn, Mtus1, Mtus2, Mtx1, Mtx3, Mus81, Mutyh, Mvb12a,
Mvd, Mvk, Mxd1, Mxd3, Mxd4, Mxi1, Mxra8, Myadml2, Myb, Mybbp1a, Mybpc2, Myc, Mycbp, Mycbp2, Mycl, Mycn, Myd88, Myg1, Myh10, Myh13, Myh14, Myh9, Myl12a, Myl12b, Myl4,
Myl6, Myl6b, Myl7, Myl9, Mynn, Myo10, Myo18a, Myo19, Myo1b, Myo1c, Myo1d, Myo1h, Myo5a, Myo5b, Myo5c, Myo6, Myo9a, Myo9b, Myod1, Myom3, Myorg, Myrip, Mysm1, Myt1l, Mzf1,
Mzt1, Mzt2, N4bp1, N4bp2l2, Naa10, Naa12, Naa15, Naa20, Naa25, Naa30, Naa35, Naa50, Naa60, Naaa, Nab1, Nab2, Nabp1, Nabp2, Naca, Nacc2, Nadk, Nadk2, Nadsyn1, Naf1, Naga,
Nagk, Nagpa, Nalf2, Nampt, Nanp, Nans, Nap1l1, Nap1l4, Napa, Napb, Napepld, Napg, Naprt, Narf, Nars1, Nars2, Nasp, Nat10, Nat3, Nat8f1, Nat8f4, Nat8l, Nat9, Natd1, Nav1,
Nav2, Naxd, Naxe, Nbas, Nbdy, Nbea, Nbeal1, Nbeal2, Nbn, Nbr1, Ncam1, Ncapd2, Ncapg, Ncaph, Ncaph2, Ncbp1, Ncbp2, Ncbp2as2, Ncdn, Nceh1, Nck1, Nck2, Nckap1, Nckap5, Nckap5l,
Nckipsd, Ncln, Ncoa1, Ncoa2, Ncoa4, Ncoa5, Ncoa6, Ncor2, Ncstn, Ndc1, Nde1, Ndel1, Ndfip1, Ndor1, Ndrg1, Ndrg2, Ndrg3, Ndrg4, Ndufa1, Ndufa10, Ndufa11, Ndufa13, Ndufa2, Ndufa3, Ndufa5,
Ndufa7, Ndufa9, Ndufaf1, Ndufaf2, Ndufaf3, Ndufaf4, Ndufaf5, Ndufaf6, Ndufaf7, Ndufb10, Ndufb11, Ndufb11b, Ndufb2, Ndufb3, Ndufb5, Ndufb6, Ndufb7, Ndufb8, Ndufb9, Ndufc1, Ndufc2, Ndufs2, Ndufs3, Ndufs4, Ndufs6,
Ndufs7, Ndufs8, Ndufv1, Ndufv2, Ndufv3, Nebl, Necap1, Necap2, Nectin2, Nedd1, Nedd4, Nedd4l, Nedd8, Nefl, Nefm, Negr1, Neil1, Neil2, Neil3, Nek1, Nek4, Nek5, Nek7, Nek8, Nek9,
Nelfa, Nelfb, Nelfcd, Nelfe, Nell2, Nemf, Nemp1, Nemp2, Nes, Net1, Neu2, Neurl1a, Neurl1b, Neurl4, Neurod1, Nexn, Nf2, Nfat5, Nfatc2, Nfatc2ip, Nfatc3, Nfatc4, Nfe2l1, Nfe2l2, Nfe2l3,
Nfia, Nfib, Nfix, Nfkb1, Nfkb2, Nfkbib, Nfkbid, Nfkbil1, Nfkbiz, Nfrkb, Nfu1, Nfx1, Nfxl1, Nfyb, Nfyc, Ngdn, Ngly1, Ngrn, Nhej1, Nherf1, Nhlrc3, Nhp2, Nhsl1, Niban1, Niban2,
Niban3, Nicn1, Nicol1, Nid2, Nif3l1, Nifk, Nin, Ninj1, Ninl, Nip7, Nipa2, Nipal1, Nipal4, Nipsnap3a, Nipsnap3b, Nisch, Nkain1, Nkain2, Nkain3, Nkain4, Nkapd1, Nkapl, Nkd1, Nkd2, Nkiras2,
Nkrf, Nktr, Nkx1-2, Nle1, Nlgn2, Nlk, Nmbr, Nmd3, Nme1, Nme2, Nme3, Nme5, Nme6, Nme7, Nmnat1, Nmnat2, Nmnat3, Nmrk1, Nmt1, Nmt2, Nnat, Nnmt, Nnt, Noa1, Noazfp,
Noc2l, Noc3l, Noc4l, Noct, Nod1, Nod2, Nog, Nol10, Nol12, Nol4, Nol4l, Nol6, Nol7, Nol8, Nol9, Nolc1, Nom1, Nono, Nop10, Nop16, Nop2, Nop56, Nop58, Nopchap1, Nos1,
Nos1ap, Nosip, Notch1, Notch3, Notch4, Notum, Nova1, Nox4, Noxa1, Noxo1, Npas2, Npat, Npbwr1, Npc1, Npc2, Npcd, Npdc1, Npepl1, Npepps, Nphp1, Nphp3, Nphp4, Nphs2, Npl, Npm1,
Npnt, Npr1, Npr2, Nprl2, Nprl3, Nptn, Nptx2, Nptxr, Npy1r, Npy5r, Nqo1, Nr1d2, Nr1h2, Nr1h3, Nr2c1, Nr2c2, Nr2f1, Nr2f6, Nr3c2, Nr4a1, Nr4a2, Nr5a2, Nr6a1, Nradd, Nrarp,
Nras, Nrbf2, Nrbp1, Nrdc, Nrep, Nrf1, Nrg2, Nrg4, Nrgn, Nrip1, Nrm, Nrn1l, Nrp2, Nrros, Nrsn1, Nrxn1, Nrxn2, Nrxn3, Nsa2, Nsd1, Nsd2, Nsd3, Nsdhl, Nsf, Nsg2,
Nsl1, Nsmce1, Nsmce2, Nsmce4a, Nsmf, Nsrp1, Nsun2, Nsun3, Nsun4, Nsun5, Nsun6, Nsun7, Nt5c, Nt5c2, Nt5c3, Nt5c3b, Nt5dc1, Nt5dc3, Nt5m, Ntan1, Ntm, Ntmt1, Ntn3, Ntrk1, Ntrk2,
Ntrk3, Nuak1, Nub1, Nubp1, Nubp2, Nubpl, Nucb1, Nucb2, Nucleolin, Nudc, Nudcd1, Nudcd2, Nudcd3, Nudt1, Nudt12, Nudt13, Nudt14, Nudt16, Nudt18, Nudt19, Nudt2, Nudt21, Nudt3, Nudt4, Nudt5,
Nudt6, Nudt8, Nudt9, Nuf2, Nufip1, Nufip2, Numa1, Numb, Nup107, Nup153, Nup155, Nup205, Nup210, Nup214, Nup35, Nup50, Nup54, Nup58, Nup62cl, Nup85, Nup88, Nup93, Nusap1, Nvl, Nwd2,
Nxf1, Nxf2, Nxn, Nxph1, Nxph3, Nxph4, Nxt1, Nxt2, Nyap1, Oard1, Oasl1, Oat, Oaz1, Obi1, Obsl1, Ocel1, Ociad1, Ocln, Odad1, Odad3, Odad4, Odc1, Odf2, Odf2l, Odr4,
Ofd1, Oga, Ogdh, Ogdhl, Ogfod1, Ogfod2, Ogfod3, Ogfr, Ogg1, Ogt, Oip5, Ola1, Olfm1, Olfml2a, Olfml2b, Olfml3, Olig1, Olig3, Oma1, Opa1, Opa3, Opcml, Opn1sw, Optn, Or2ah1,
Or4c10, Or4f56, Or52n4, Or5ar1, Orai1, Orai2, Orai3, Orc1, Orc2, Orc3, Orc4, Orc5, Orc6, Ormdl1, Ormdl2, Osbp2, Osbpl10, Osbpl11, Osbpl1a, Osbpl7, Osbpl9, Oscar, Oscp1, Oser1, Osgep,
Osgepl1, Osgin2, Ost4, Ostf1, Ostm1, Otub1, Otub2, Otud1, Otud4, Otud5, Otud7b, Otulin, Otulinl, Otx1, Ovol1, Oxa1l, Oxct1, Oxct2a, Oxld1, Oxnad1, Oxr1, Oxsm, Oxsr1, Oxtr, P2rx3,
P2ry1, P2ry2, P3h1, P3h2, P3h3, P3h4, P4ha1, P4ha2, P4hb, P4htm, Pa2g4, Pabir2, Pabpc1, Pabpc4, Pacrg, Pacrgl, Pacs1, Pacs2, Pacsin1, Pacsin3, Padi2, Padi4, Padi6, Paf1, Pafah1b1,
Pafah1b2, Pafah1b3, Pafah2, Pag1, Pagr1a, Pagr1b, Paics, Paip1, Paip2, Paip2b, Pak1ip1, Pak2, Pak3, Pak4, Pak6, Pakap, Palb2, Pald1, Palld, Pals1, Pals2, Pam, Pan2, Pank1, Pank2,
Pank3, Pank4, Panx1, Paox, Papola, Papolg, Papss1, Paqr3, Paqr4, Paqr5, Paqr6, Paqr8, Paqr9, Pard3, Pard6a, Parg, Park7, Parn, Parp11, Parp12, Parp16, Parp3, Parp6, Parp8, Parva,
Parvb, Pask, Pate2, Patl1, Patz1, Pawr, Pax1, Pax2, Pax6, Pax9, Paxip1, Paxx, Pbdc1, Pbk, Pbld1, Pbld2, Pbp2, Pbrm1, Pbx1, Pbx3, Pbx4, Pcbd2, Pcbp1, Pcbp2, Pcbp3,
Pcca, Pccb, Pcdh1, Pcdh15, Pcdh17, Pcdh19, Pcdh7, Pcdh8, Pcdh9, Pcdha1, Pcdha4, Pcdhac1, Pcdhga2, Pcdhga4, Pcdhga5, Pcdhga7, Pcdhga9, Pcdhgb2, Pcdhgb5, Pcdhgb6, Pcdhgb7, Pcdhgc3, Pced1a, Pcf11, Pcgf1,
Pcgf2, Pcgf3, Pcgf5, Pcgf6, Pcid2, Pcif1, Pclaf, Pclo, Pcm1, Pcmt1, Pcmtd1, Pcmtd2, Pcna, Pcnp, Pcnt, Pcnx2, Pcnx3, Pcnx4, Pcolce, Pcp4l1, Pcsk4, Pcsk6, Pcsk7, Pctp, Pcx,
Pcyox1, Pcyox1l, Pcyt2, Pdap1, Pdcd10, Pdcd11, Pdcd2l, Pdcd4, Pdcd6, Pdcd7, Pdcl, Pdcl2, Pde11a, Pde12, Pde1b, Pde3b, Pde4a, Pde4d, Pde4dip, Pde5a, Pde6d, Pde7a, Pde8a, Pde8b, Pde9a,
Pdgfa, Pdgfc, Pdgfra, Pdha1, Pdhb, Pdhx, Pdia3, Pdia5, Pdik1l, Pdk1, Pdk2, Pdk4, Pdlim2, Pdlim5, Pdlim7, Pdp1, Pdp2, Pdpk1, Pdpn, Pdpr, Pds5a, Pds5b, Pdss1, Pdxdc1, Pdxk,
Pdxp, Pdzd2, Pdzd4, Pdzd7, Pdzd8, Peak1, Pebp1, Pecam1, Peds1, Pef1, Peli1, Peli3, Pelo, Pelp1, Pemt, Pepd, Per1, Per2, Per3, Perp, Pes1, Pet117, Pex1, Pex10, Pex11a,
Pex11g, Pex12, Pex13, Pex14, Pex16, Pex19, Pex3, Pex5, Pex6, Pex7, Pfas, Pfdn4, Pfdn5, Pfdn6, Pfkfb1, Pfkfb2, Pfkfb3, Pfkfb4, Pfkl, Pfkm, Pfn1, Pfn2, Pfn3, Pfn4, Pgam1,
Pgap1, Pgap2, Pgap3, Pgap4, Pgap6, Pgbd1, Pgbd5, Pgd, Pgghg, Pggt1b, Pgls, Pgm2l1, Pgm3, Pgp, Pgpep1, Pgrmc2, Phactr1, Phactr4, Phax, Phb1, Phb2, Phc2, Phc3, Pheta2, Phf1,
Phf12, Phf13, Phf14, Phf19, Phf2, Phf20, Phf21a, Phf21b, Phf23, Phf24, Phf3, Phf5a, Phf6, Phf7, Phf8, Phip, Phka2, Phkb, Phkg1, Phkg2, Phlda2, Phlda3, Phldb1, Phldb2, Phlpp2,
Phospho1, Phospho2, Phox2a, Phpt1, Phrf1, Phtf1, Phtf2, Phyh, Phyhip, Phyhipl, Phykpl, Pi4k2a, Pi4ka, Pi4kb, Pianp, Pias1, Pias2, Pias3, Pias4, Picalm, Pick1, Pid1, Pidd1, Pierce2, Piezo1,
Piezo2, Pif1, Pigb, Pigc, Pigf, Pigh, Pigk, Pigl, Pigm, Pign, Pigo, Pigp, Pigq, Pigs, Pigt, Pigu, Pigv, Pigw, Pigx, Pigyl, Pih1d1, Pih1d2, Pik3ap1, Pik3c2a, Pik3c3,
Pik3cb, Pik3cd, Pik3ip1, Pik3r1, Pik3r2, Pik3r3, Pik3r4, Pikfyve, Pim2, Pim3, Pimreg, Pin1, Pin4, Pinlyp, Pinx1, Pip4k2a, Pip4k2b, Pip4k2c, Pip4p1, Pip5k1a, Pip5k1b, Pip5k1c, Pip5kl1, Pipox, Pir,
Pisd, Pithd1, Pitpna, Pitpnb, Pitpnc1, Pitpnm1, Pitpnm2, Pitrm1, Pitx1, Pitx2, Pitx3, Piwil2, Pja2, Pjvk, Pkd1, Pkd2l2, Pkdcc, Pkia, Pkig, Pkn1, Pkn2, Pkn3, Pknox1, Pkp2, Pkp4,
Pla1a, Pla2g10, Pla2g12a, Pla2g12b, Pla2g1b, Pla2g2c, Pla2g6, Plaa, Plag1, Plagl2, Plcb1, Plcb3, Plcb4, Plcd1, Plcd3, Plce1, Plcg1, Plcg2, Plch1, Plcl2, Plcxd1, Plcxd2, Pld1, Pld3, Pld5,
Plec, Plek2, Plekha1, Plekha2, Plekha4, Plekha7, Plekha8, Plekhb2, Plekhf1, Plekhg2, Plekhg3, Plekhg4, Plekhg5, Plekhh1, Plekhh2, Plekhh3, Plekhj1, Plekhm1, Plekhm2, Plekho2, Plgrkt, Plin2, Plin3, Plin5, Plk2,
Plk3, Plk5, Pllp, Plod1, Plod3, Plpp1, Plpp5, Plpp6, Plppr3, Plppr4, Plrg1, Pls1, Plscr1, Plscr3, Plxdc2, Plxna1, Plxna4, Plxnb1, Plxnc1, Plxnd1, Pm20d2, Pmaip1, Pmf1, Pmm2, Pmpcb,
Pms1, Pms2, Pnisr, Pnkd, Pnkp, Pnldc1, Pnma1, Pnma2, Pnma8b, Pnmt, Pnn, Pno1, Pnp, Pnpla2, Pnpla3, Pnpla6, Pnpla8, Pnpt1, Pnrc1, Poc1a, Poc1b, Poc5, Podn, Podxl2, Poglut2,
Pogz, Pola1, Pola2, Polb, Pold1, Pold2, Pold3, Poldip2, Poldip3, Pole, Pole2, Pole3, Pole4, Polg, Polg2, Polh, Poli, Polk, Polm, Poln, Polr1a, Polr1b, Polr1c, Polr1d, Polr1e,
Polr1g, Polr2a, Polr2b, Polr2d, Polr2e, Polr2f, Polr2i, Polr2m, Polr3a, Polr3b, Polr3c, Polr3e, Polr3f, Polr3g, Polr3gl, Polr3h, Polr3k, Pom121, Pomgnt1, Pomp, Pomt2, Pon2, Pon3, Pop4, Pop5,
Pop7, Popdc2, Por, Porcn, Pot1a, Pou2af3, Pou2f1, Pou2f2, Pou3f3, Pou4f3, Pou6f1, Ppa1, Ppa2, Ppara, Ppargc1b, Ppat, Ppcs, Ppdpf, Ppfia1, Ppfia3, Ppfia4, Ppfibp1, Ppfibp2, Pphln1, Ppia,
Ppib, Ppic, Ppie, Ppig, Ppih, Ppil1, Ppil3, Ppil6, Ppip5k2, Ppl, Ppm1a, Ppm1b, Ppm1d, Ppm1e, Ppm1g, Ppm1h, Ppm1k, Ppm1l, Ppm1m, Ppox, Ppp1ca, Ppp1cb, Ppp1cc, Ppp1r10, Ppp1r11,
Ppp1r12a, Ppp1r12b, Ppp1r12c, Ppp1r13b, Ppp1r13l, Ppp1r14a, Ppp1r14b, Ppp1r14d, Ppp1r15b, Ppp1r16a, Ppp1r16b, Ppp1r18, Ppp1r1b, Ppp1r1c, Ppp1r21, Ppp1r26, Ppp1r36dn, Ppp1r37, Ppp1r3b, Ppp1r3d, Ppp1r3e, Ppp1r3f, Ppp1r42, Ppp1r7, Ppp1r8,
Ppp1r9a, Ppp2ca, Ppp2cb, Ppp2r1a, Ppp2r1b, Ppp2r2b, Ppp2r3a, Ppp2r3c, Ppp2r3d, Ppp2r5a, Ppp2r5b, Ppp2r5c, Ppp2r5d, Ppp2r5e, Ppp3ca, Ppp3cb, Ppp3cc, Ppp3r1, Ppp4r1, Ppp4r2, Ppp4r3a, Ppp4r3b, Ppp5c, Ppp6r1, Ppp6r3,
Pprc1, Ppt1, Ppt2, Pptc7, Ppwd1, Pqbp1, Pradc1, Prag1, Pramel12, Prcc, Prcd, Prcp, Prdm1, Prdm2, Prdm4, Prdm6, Prdm9, Prdx1, Prdx2, Prdx4, Prdx5, Prdx6, Preb, Prelid1, Prelid2,
Prelid3a, Prelid3b, Prep, Prepl, Prickle2, Prickle3, Prickle4, Prim1, Prim2, Prima1, Primpol, Prkaa1, Prkaa2, Prkab1, Prkaca, Prkacb, Prkag1, Prkag2, Prkag3, Prkar1a, Prkar1b, Prkar2a, Prkar2b, Prkca, Prkcb,
Prkcd, Prkce, Prkcg, Prkch, Prkci, Prkcq, Prkcsh, Prkcz, Prkd2, Prkd3, Prkdc, Prkg1, Prkn, Prkra, Prkrip1, Prmt2, Prmt3, Prmt5, Prmt8, Prmt9, Prn, Prnp, Proca1, Prodh, Prodh2,
Prokr1, Prorp, Prorsd1, Proser1, Proser2, Proser3, Prox2, Prpf18, Prpf19, Prpf31, Prpf38a, Prpf38b, Prpf4, Prpf40a, Prpf40b, Prpf6, Prpf8, Prpsap2, Prr11, Prr14, Prr15, Prr15l, Prr23a2, Prr23a3, Prr3,
Prr5, Prrc2a, Prrc2b, Prrc2c, Prrg2, Prrg3, Prrg4, Prrt3, Prrt4, Prss16, Prss32, Prss36, Prss42, Prss44, Prss50, Prss57, Prtn3, Prune1, Prune2, Prx, Prxl2b, Prxl2c, Psap, Psat1, Psd4,
Psen1, Psenen, Psip1, Psma1, Psma2, Psma4, Psma7, Psma8, Psmb1, Psmb3, Psmb4, Psmb5, Psmb6, Psmb7, Psmb8, Psmb9, Psmc1, Psmc2, Psmc3, Psmc3ip, Psmc5, Psmc6, Psmd1, Psmd10, Psmd11,
Psmd13, Psmd3, Psmd4, Psmd5, Psmd6, Psmd9, Psme1, Psme2, Psme3ip1, Psme4, Psmg1, Psmg2, Psmg3, Psmg4, Pspc1, Psph, Psrc1, Pstk, Pstpip1, Ptbp1, Ptbp2, Ptbp3, Ptcd1, Ptcd2, Ptcd3,
Ptch2, Ptdss1, Ptdss2, Pten, Ptger4, Ptges, Ptges2, Ptges3, Ptges3l, Ptgr1, Ptgr2, Ptgr3, Pth1r, Pth2r, Ptk2, Ptk2b, Ptk7, Ptma, Ptms, Ptov1, Ptp4a1, Ptp4a2, Ptp4a3, Ptpa, Ptpdc1,
Ptpn11, Ptpn12, Ptpn13, Ptpn14, Ptpn18, Ptpn2, Ptpn20, Ptpn21, Ptpn23, Ptpn3, Ptpn4, Ptpn5, Ptpn6, Ptpn9, Ptpra, Ptpre, Ptprg, Ptprj, Ptprk, Ptprn, Ptprr, Ptprs, Ptpru, Ptprz1, Ptrh1,
Ptrh2, Ptrhd1, Pts, Pttg1, Pttg1ip, Puf60, Pum1, Pum2, Pura, Purb, Purg, Pus1, Pus10, Pus3, Pusl1, Pvalb, Pvr, Pwp1, Pwwp2a, Pwwp2b, Pxdc1, Pxk, Pxmp2, Pxn, Pxylp1,
Pycr2, Pycr3, Pygl, Pygo1, Pygo2, Pyroxd1, Qdpr, Qki, Qng1, Qpctl, Qrich1, Qrich2, Qser1, Qsox1, Qtman, Qtrt1, Qtrt2, R3hcc1, R3hcc1l, R3hdm1, R3hdm2, Rab10, Rab11a, Rab11b, Rab11fip1,
Rab11fip2, Rab11fip3, Rab11fip4, Rab11fip5, Rab12, Rab13, Rab14, Rab15, Rab18, Rab1a, Rab1b, Rab20, Rab21, Rab22a, Rab23, Rab24, Rab26, Rab27a, Rab28, Rab29, Rab2a, Rab2b, Rab30, Rab32, Rab34

Transcription factor: Dpy30 (dpy-30, histone methyltransferase complex regulatory subunit)
